Disease: dysplastic nevus syndrome
Species: Mus musculus
Database: Alliance of Genome Resources disease annotations
Description: A syndrome that is characterized by the presence of multiple dysplastic nevi (atypical moles) and a history of melanoma in two family members.
Identifier: DOID:10041
Synonyms: B K mole syndrome; dysplastic nevi; dysplastic nevus; familial atypical multiple mole-melanoma; FAMMM; FAMM syndrome
Parent terms: is a autosomal dominant disease; is a syndrome; is a Nevus; is a Hereditary Neoplastic Syndromes
Evidence codes: IEA electronic annotation; TAS traceable author statement

Associated genes (2):
- Cdkn2a (cyclin dependent kinase inhibitor 2A): implicated via orthology, IEA based on CDKN2A (Hsa)
- Cdkn2b (cyclin dependent kinase inhibitor 2B): implicated via orthology, IEA based on CDKN2A (Hsa)

Shown not to apply (1):
- Cdkn2a : not implicated, TAS (Cdkn2a<tm1Rdp>) PMID:8620534
